med-1 (GATA-type domain-containing protein)
Caenorhabditis elegans, GTRD 18.06

Method: at least one ChIP-seq meta-cluster of the factor in the promoter, -1000 to +100 bp from the transcription start site

Bound genes (378):
21ur-10291, 21ur-13723, 21ur-13979, 21ur-5629, ajm-1, algn-13, arf-6, atg-18, atx-2, B0334.12, B0495.9, C02B4.3, C02B4.8, C02B4.t1, C02B4.t2, C03B1.16, C04A11.t1, C04E7.7, C04E7.t1, C04G6.12, C05G6.t1, C06G1.t1, C10C6.8, C14A11.9, C14B9.13,
C14B9.t2, C14F11.14, C16A11.2, C16C10.4, C18H7.16, C26D10.3, C27H5.9, C27H6.5, C28G1.2, C28G1.8, C28G1.9, C28G1.t1, C30E1.t1, C33G3.12, C33G3.t2, C37A2.t1, C41C4.11, C41C4.9, C44B7.11, C44B7.15, C44B7.t1, C46C2.8, C46F11.4, C51F7.3, C51F7.4,
C53A5.18, C53C7.t1, C53C7.t2, ccdc-47, cdk-9, chst-1, cisd-3.1, clec-53, cogc-2, col-72, cpf-2, cpr-9, cyc-1, D1046.11, D1046.6, D1046.t1, dad-1, ddp-1, dhs-8, dlst-1, dnj-29, dnj-9, dvc-1, E03E2.t1, E04F6.6,
ears-2, ecps-1, eif-3.C, ekl-4, erfa-3, erh-1, F08G2.13, F08G2.5, F09E5.10, F09E5.8, F09E5.9, F12F6.11, F12F6.17, F15B9.14, F15B9.t1, F15G9.8, F15G9.t1, F15G9.t2, F17H10.t1, F22B7.t5, F22G12.t1, F28F8.12, F28F8.t3, F28H6.7, F28H6.9,
F28H6.t1, F31F7.5, F31F7.6, F32A6.12, F32A6.t1, F32B4.t1, F32E10.10, F34H10.7, F34H10.t1, F36H1.17, F37F2.2, F37F2.4, F38E11.14, F38G1.t2, F39G3.3, F41D9.t3, F42A10.12, F42A10.t1, F42A10.t2, F42D1.t1, F44E7.17, F44E7.4, F46G11.11, F46G11.19, F46G11.t1,
F46G11.t2, F47E1.t1, F47G6.t1, F49C12.9, F52D10.12, F52D10.7, F52H2.10, F52H2.t2, F54D10.5, F55A11.10, F55A11.11, F56C3.t1, F57B10.17, F57F5.7, F57F5.t1, F59C12.10, F59C12.11, F59C12.9, F59C12.t3, fbxa-124, fbxc-44, fbxl-3, fld-1, flp-23, ftt-2,
fust-1, gcy-33, gei-6, gly-13, gly-7, gst-27, gtsf-1, H09I01.2, hach-1, haf-6, hda-1, him-17, hrpl-1, hsp-60, hxk-2, idhg-1, ima-1, K01G5.10, K02A4.4, K02A4.9, K02A4.t2, K02C4.2, K02C4.8, K05C4.2, K05C4.7,
K06A4.13, K06A4.t1, K09G1.1, K10H10.11, K11C4.6, K11H12.12, K11H12.13, K11H12.8, K11H3.11, K11H3.9, K11H3.t2, K12H4.5, klp-18, krr-1, let-504, lev-9, linc-82, lpd-9, lsy-13, M106.6, math-33, mdt-6, mdt-9, mec-6, mel-46,
metl-1, mics-1, mig-22, mir-354, mir-51, mlcd-1, mog-5, mom-1, mrck-1, mrpl-12, mrpl-23, mrpl-39, mrpr-1, mrps-28, mrps-34, mtcu-2, mtss-1, ndua-1, ndua-2, ngat-1, nhr-255, nmad-1, npp-18, npp-8, nspc-17,
pcrg-1, phm-2, piit-1, plrg-1, pqn-71, pvf-1, R01H5.2, R01H5.t1, R04D3.t2, R04D3.t3, R10D12.13, R11.t1, R11.t2, R11.t3, R148.3, ragc-1, ran-3, rde-10, ril-1, rnf-121, rnp-6, rocf-1, rpac-19, rpl-15, rpl-3,
rpl-35, rpn-7, rpr-1, rps-20, rps-28, rrsr-1, rsr-1, rtfo-1, sas-5, scc-2, sec-15, set-25, smg-2, smr-1, sor-3, spe-39, spe-48, spgt-1, spn-4, sre-23, srh-16, sri-5, srpa-68, srrt-1, ssb-1,
sup-5, sup-7, swsn-3, T02E1.9, T03F7.8, T06C12.16, T06H11.17, T06H11.18, T06H11.t2, T07H6.t2, T08B2.13, T08B2.t1, T10B9.11, T10B9.12, T13C5.6, T15B12.t1, T19B4.8, T21B4.18, T21B4.t1, T22F3.2, T22F3.t2, T23F1.9, T23F1.t2, T26C11.t1, T27A3.12,
T27A3.9, T27A8.8, T28D6.10, T28D6.13, T28D6.15, tasp-1, tbg-1, tomm-20, tre-1, ttc-7, twk-5, uba-5, ubr-4, uncp-18, usp-4, VF23B12L.1, vha-9, W02D3.4, W03C9.9, W03G11.t1, W04C9.2, W04C9.6, W05B2.8, W09G10.t1, wrt-3,
Y104H12A.t1, Y116A8C.9, Y22D7AL.10, Y22D7AL.17, Y22D7AL.6, Y22D7AL.t4, Y23H5B.10, Y23H5B.7, Y24F12A.1, Y37A1B.334, Y37A1B.t1, Y38F2AR.14, Y39A1A.21, Y39A1A.22, Y39A1A.29, Y39A1A.t1, Y39A3CL.7, Y39B6A.70, Y39B6A.t9, Y39G10AR.24, Y41D4B.4, Y43D4A.t2, Y43F8C.22, Y53C10A.6, Y53F4B.48,
Y54E5A.5, Y57E12AL.1, Y57E12AL.6, Y59E1B.5, Y59E1B.t2, Y62E10A.20, Y75B12B.11, Y75B12B.12, Y76B12C.6, Y92H12A.8, Y92H12A.t1, ZC455.t1, ZK1321.4, ZK265.10, ZK484.10, ZK484.9, ZK563.8, ZK563.t1, ZK622.4, ZK622.8, ZK622.t1, ZK643.9, ZK678.11, ZK678.t1, ZK970.10,
ZK994.7, ZK994.t2, znf-207
